GO term: response to cAMP
Species: Drosophila melanogaster
Database: Gene Ontology annotations
Description: Any process that results in a change in state or activity of a cell or an organism (in terms of movement, secretion, enzyme production, gene expression, etc.) as a result of a cAMP (cyclic AMP, adenosine 3',5'-cyclophosphate) stimulus.
Identifier: GO:0051591
Synonyms: response to 3',5' cAMP; response to 3',5'-cAMP; response to adenosine 3',5'-cyclophosphate; response to cyclic AMP
Parent terms: is a response to purine-containing compound; is a response to organophosphorus; is a response to oxygen-containing compound
Child terms with annotated genes: cellular response to cAMP (2)
Aspect: biological process
Evidence codes: ISS sequence or structural similarity

Genes annotated directly (1):
- Duox (Dual oxidase): involved in, ISS

Further genes annotated to more specific terms (2):
- Rap1 (Rap1 GTPase)
- Crtc (CREB-regulated transcription coactivator)
